Organism: Saccharomyces cerevisiae S288C
Source: Saccharomyces Genome Database phenotype annotations

Genes whose perturbation gives this phenotype (7):
- GCN1 (Gcn1p): null, classical genetics PMID:11101534
- CAM1 (translation elongation factor EF1B gamma): null, classical genetics PMID:17179749
- TRM2 (tRNA (uracil(54)-C(5))-methyltransferase): null, classical genetics PMID:39159370
- MRX9 (Mrx9p): overexpression, classical genetics PMID:35779633
- RPL5 (60S ribosomal protein uL18 RPL5): conditional, classical genetics PMID:17565370
- TEF4 (translation elongation factor EF1B gamma): null, classical genetics PMID:17179749
- MRX15 (Mrx15p): null, classical genetics, disk diffusion assay | respiratory growth media, growth unaffected by any concentration of the error-inducing antibiotic paromomycin PMID:30336542

Phenotype: resistance to chemicals: increased (paromomycin)
Parent terms: is a resistance to chemicals: increased
